microRNA set: GO0051378 serotonin binding
Species: Homo sapiens
Database: miEAA, miRWalk GO mature

microRNAs (5):
hsa-miR-196b-5p, hsa-miR-22-3p, hsa-miR-335-5p, hsa-miR-9-5p, hsa-miR-96-5p
